carboxy-lyase activity
Homo sapiens, Harmonizome dataset GO Molecular Function Annotations 2015

Catalysis of the nonhydrolytic addition or removal of a carboxyl group to or from a compound. (Gene Ontology, GO_0016831)

Link: http://amigo.geneontology.org/amigo/term/GO:0016831
Set type: molecular function

Genes (32):
- ACMSD (aminocarboxymuconate semialdehyde decarboxylase)
- ACOD1 (aconitate decarboxylase 1)
- AMD1 (adenosylmethionine decarboxylase 1)
- BCKDHA (branched chain keto acid dehydrogenase E1 subunit alpha)
- BCKDHB (branched chain keto acid dehydrogenase E1 subunit beta)
- CSAD (cysteine sulfinic acid decarboxylase)
- DDC (dopa decarboxylase)
- DDT (D-dopachrome tautomerase)
- ECHDC1 (ethylmalonyl-CoA decarboxylase 1)
- GAD1 (glutamate decarboxylase 1)
- GAD2 (glutamate decarboxylase 2)
- GADL1 (GAD like acidic amino acid decarboxylase 1)
- GGCX (gamma-glutamyl carboxylase)
- GLUL (glutamate-ammonia ligase)
- GOT1 (glutamic-oxaloacetic transaminase 1)
- HDC (histidine decarboxylase)
- ME1 (malic enzyme 1)
- ME2 (malic enzyme 2)
- ME3 (malic enzyme 3)
- MLYCD (malonyl-CoA decarboxylase)
- MVD (mevalonate diphosphate decarboxylase)
- ODC1 (ornithine decarboxylase 1)
- PAICS (phosphoribosylaminoimidazole carboxylase and phosphoribosylaminoimidazolesuccinocarboxamide synthase)
- PCK1 (phosphoenolpyruvate carboxykinase 1)
- PCK2 (phosphoenolpyruvate carboxykinase 2, mitochondrial)
- PISD (phosphatidylserine decarboxylase)
- PPCDC (phosphopantothenoylcysteine decarboxylase)
- SGPL1 (sphingosine-1-phosphate lyase 1)
- UMPS (uridine monophosphate synthetase)
- URAD (ureidoimidazoline (2-oxo-4-hydroxy-4-carboxy-5-) decarboxylase)
- UROD (uroporphyrinogen decarboxylase)
- UXS1 (UDP-glucuronate decarboxylase 1)
